# EHF (ETS homologous factor)

Organism: Homo sapiens
Source: ChEA3 tissue library, brain
Content: genes co-expressed with the factor in samples of this tissue

Co-expressed genes (300):
AZGP1, LAD1, MUC5B, TACSTD2, CALML5, PRR15L, CLDN3, KRT23, ELF5, TRIM29, S100A14, MSLN, MGP, CRACR2B, MUC1, C1orf116, MUC16, GAGE13, ART3, KRT19, TFCP2L1, PKP1, TLX1, SCNN1B, CLDN7,
ST14, HORMAD1, AC234582.1, TM4SF1, RBBP8NL, SIX2, SLPI, KRT16, KRT6B, ALDH3B2, OBP2B, AQP5, UNC93A, HOXC12, CLDN4, KCNN4, KLK5, MB, ELF3, EPCAM, S100A7, KRT14, AZGP1P1, MFSD6L, AC093162.5,
TJP3, PKP3, DUX4L9, KRT33A, MSLNL, RAB25, MAGEB4, EVPL, PDZK1IP1, PGLYRP4, S100A2, DNM1P33, BSPRY, PRSS22, KRT5, PRAME, RP11-761N21.2, KDF1, ESRP1, HOXC11, AC234582.2, RP11-30M20.1, LCN2, S100P, PAGE2,
FXYD6P1, CALML3, OVOL1, GRB7, FOXI1, LALBA, MMP7, ARSH, MFGE8, ZG16B, IRF6, KRT81, RP11-759L5.2, RP11-434H6.2, VTCN1, MTND5P10, GABRP, SCGB3A1, ANO9, SLC26A9, MPZ, ADAM15, SPDEF, HAPLN3, NECTIN4,
CAPS, SYT8, AARD, RP13-75G22.1, TAGLN2, CLEC4F, KRT87P, FAM3D, PERP, ATP6V1B1, RP11-543E8.2, NLRP7, SECTM1, HOXD13, COL11A2, YWHABP1, RP11-411B10.5, CLCA2, RP1-192P9.1, CLDN8, EPS8L2, TDRD5, AMY1C, RP11-69L16.6, TTC39A,
CTAGE4, ACTL8, SPINT1, KRT15, NBEAL2, PRSS41, PRSS21, ZBTB7B, KLK8, KLF5, KLK1, KLRG2, RP11-560G2.2, KRT17, XAGE3, CT45A10, FABP3P2, KIF12, JUP, F11R, ATP2A3, PTX4, COL9A1, NOBOX, C11orf86,
MAGEA11, PRSS8, HDGF, CBLC, DSC2, SACK1H, ARHGEF5, KLK12, CTAG2, MAGEB1, MYB, NR5A1, NBPF4, C6orf15, PI3, OBP2A, PRSS33, GS1-594A7.5, FDCSP, RP11-451F20.1, IRX4, CD207, MGAM2, PNLDC1, CITED4,
KRT25, SLC28A3, AL589743.1, CDC42BPG, RPSAP28, LLGL2, LSR, YBX2, NUCLEOLINP2, KRT8P8, KRT32, MAGEA3, FOXC1, RHOV, LARGE2, PRLR, S100A11, CTD-2105E13.6, VGLL1, OLFM4, HLA-DRB8, GREP1, SERPINB5, RP5-934G17.6, ROPN1B,
CYBA, CD5L, KRT36, S100A1, CTAGE8, PROM2, DSC3, STXBP2, EPHB3, S1PR4, MAGEA9, THAP12P6, SCGB1D2, RP11-362I1.2, ATP5F1BP1, ARTN, LACRT, PSORS1C2, FOLR1, ANTXRL, MTND3P22, GRHL2, RP11-684B20.1, EN1, KRT7,
KRTAP3-2, EFNA1, ENTPD2, HOXC13, PLEKHS1, HOXC10, KLHDC7B, TMEM238, CEBPA, VIT, SOX10, RRBP1, IGFL1, CPNE7, PITX1, TNNI2, ODF4, EPHX1, MELTF, NHLRC1, IL22RA2, KRTAP4-16, KRTAP17-1, VAMP8, SLC6A10P,
PLP2, RNF126P1, PTPRF, GAPDHP63, NECTIN4-AS1, DSP, FXYD3, ZNF750, CT45A1, CLDN9, OPLAH, ARF1, CD164L2, PGGHG, RIPK4, CRYBG1, RP11-496I2.5, KRTCAP3, ITGB4, TC2N, ITPR3, GALNT3, IL17RB, MYH1, DEF6,
CTSD, GAGE12H, ROPN1, TTC24, GNA15, AP1M2, PERM1, RPSAP31, Z95114.7, AC003958.1, KRT41P, TMEM139, RP4-724P12.1, EEF1A1P27, APH1A, GAGE2A, KRT83, DENND2D, DCD, KRT73, OR56A3, B3GNT3, HSPA1L, PLEKHG4, RPS15AP25
